regulation of RNA stability
Escherichia coli K-12, Gene Ontology annotations

Any process that modulates the propensity of RNA molecules to degradation. Includes processes that both stabilize and destabilize RNAs.

Identifier: GO:0043487
Parent terms: is a regulation of catabolic process; is a post-transcriptional regulation of gene expression; is a regulation of RNA metabolic process; is a regulation of biological quality
Regulates: regulates RNA catabolic process
Child terms with annotated genes: regulation of mRNA stability (9); RNA stabilization (3); RNA destabilization (4)
Aspect: biological process
Evidence codes: IBA biological aspect of ancestor

Genes annotated directly (1):
- hfq (RNA-binding protein Hfq): involved in, IBA

Further genes annotated to more specific terms (10):
- higB (ribosome-dependent mRNA interferase toxin HigB)
- chpB (endoribonuclease toxin ChpB)
- rpsH (30S ribosomal subunit protein S8)
- rapZ (RNase adaptor protein RapZ)
- pcnB (poly(A) polymerase I)
- deaD (ATP-dependent RNA helicase DeaD)
- csrA (carbon storage regulator)
- mqsR (mRNA interferase toxin MqsR)
- rppH (RNA pyrophosphohydrolase)
- nudC (RNA decapping hydrolase)
